microRNA set: Tacc2
Species: Mus musculus
Database: miEAA, miRTarBase mature

microRNAs (2):
mmu-miR-384-3p, mmu-miR-3969
